GO term: L-methionine (S)-S-oxide reductase activity
Species: Mus musculus
Database: Gene Ontology annotations
Description: Catalysis of the reaction: [thioredoxin]-disulfide + L-methionine + H2O = L-methionine (S)-S-oxide + [thioredoxin]-dithiol.
Identifier: GO:0033744
Synonyms: methionine-S-oxide reductase activity
Parent terms: is a oxidoreductase activity, acting on a sulfur group of donors, disulfide as acceptor
Aspect: molecular function
Evidence codes: EXP inferred from experiment; IBA biological aspect of ancestor; IEA electronic annotation; ISO sequence orthology

Genes annotated directly (1):
- Msra (methionine sulfoxide reductase A): enables, EXP PMID:15924425; EXP PMID:20368336; EXP PMID:21079812; EXP PMID:30529269; 3 more
